Disease: primary ovarian insufficiency 19
Species: Mus musculus
Database: Rat Genome Database disease ontology annotations
Description: A primary ovarian insufficiency characterized by irregular menses that cease in the third decade of life that has material basis in homozygous or compound heterozygous mutation in the HSF2BP gene on chromosome 21q22.
Identifier: DOID:0112278
Synonyms: POF19; POI19; premature ovarian failure 19
Parent terms: is a autosomal recessive disease; is a primary ovarian insufficiency
Evidence codes: IAGP association of genotype and phenotype; ISO sequence orthology

Genes annotated directly (1):
- Hsf2bp (heat shock transcription factor 2 binding protein): IAGP from MouseDO; ISO from OMIM; ISO from ClinVar PMID:25741868
